Organism: Mus musculus
Source: Alliance of Genome Resources disease annotations
Evidence codes: IEA electronic annotation; TAS traceable author statement

Associated genes (1):
- Gnrh1 (gonadotropin releasing hormone 1): implicated via orthology, IEA based on GNRH1 (Hsa) | implicated, TAS (Gnrh1<hpg>) PMID:198666

Disease: hypogonadotropic hypogonadism 12 with or without anosmia
A hypogonadotropic hypogonadism that has material basis in homozygous mutation in the GNRH1 gene on chromosome 8p21.
Identifier: DOID:0090072
Synonyms: familial hypogonadotrophic eunuchoidism; familial idiopathic gonadotropin deficiency; familial idiopathic gonadotrpin deficiency; FIGD; HH12; ISOLATED GNRH DEFICIENCY
Parent terms: is a autosomal recessive disease; is a hypogonadotropic hypogonadism; is a eunuchism
